Organism: Homo sapiens
Source: DSigDB
Evidence: PubChem bioassay activity

Targets (6):
- KCNE1 (potassium voltage-gated channel subfamily E regulatory subunit 1)
- RGS4 (regulator of G protein signaling 4)
- KCNK3 (potassium two pore domain channel subfamily K member 3)
- KCNQ1 (potassium voltage-gated channel subfamily Q member 1)
- KCNK9 (potassium two pore domain channel subfamily K member 9)
- CFTR (CF transmembrane conductance regulator)

Compound: 8-isopentenylnaringenin
